# cardiofaciocutaneous syndrome

Organism: Danio rerio
Source: Alliance of Genome Resources disease annotations
Evidence codes: IEA electronic annotation

A RASopathy characterized by unusually sparse, brittle, curly hair, macrocephaly, a prominent forehead and bi-temporal narrowing, intellectual disability, failure to thrive, congenital heart defects, short stature and skin abnormalities, and has material basis in mutation in the BRAF, MAP2K1, MAP2kK2 and KRAS genes.

Associated genes (3):
- braf (B-Raf proto-oncogene, serine/threonine kinase): implicated via orthology, IEA based on BRAF (Hsa), Braf (Mmu)
- kras (KRas proto-oncogene, GTPase): implicated via orthology, IEA based on KRAS (Hsa)
- map2k1 (mitogen-activated protein kinase kinase 1): implicated via orthology, IEA based on Map2k1 (Mmu)

Further genes annotated to more specific terms (2):
- map2k2b (mitogen-activated protein kinase kinase 2b)
- map2k2a (mitogen-activated protein kinase kinase 2a)

Identifier: DOID:0060233
Synonyms: cardio-facial-cutaneous syndrome; cardio-facio-cutaneous syndrome; CFCS; CFC syndrome
Parent terms: is a monogenic disease; is a RASopathy; is a congenital heart disease; is a ectodermal dysplasia; is a Failure to Thrive; is a Facies
Child terms with annotated genes: cardiofaciocutaneous syndrome 1 (1); cardiofaciocutaneous syndrome 2 (1); cardiofaciocutaneous syndrome 3 (1); cardiofaciocutaneous syndrome 4 (2)
